Set: Single Gene Perturbations from GEO
Species: Homo sapiens
Database: Enrichr library Enrichr Libraries Most Popular Genes
Set type: genes that appear most often in gene set libraries or data types
Resource: http://amp.pharm.mssm.edu/Enrichr

Up-regulated or higher (100):
ACTB ACTG1 ANXA1 ANXA2 ANXA5 APOE B2M BASP1 CCN2 CDKN1A CFL1 CLU COX6A1 COX6C COX7A2 CST3 CSTB CTSS DBI DDIT4 DUSP1 DYNLL1 EEF1A1 EEF2 EGR1
EIF4A2 ERDR1 FAU FOS FTH1 GABARAP GAPDH GSTP1 H3-3B HINT1 HSP90AB1 HSPA5 HSPA8 IER3 IFITM3 ITM2B LAPTM4A LDHA LGALS1 LGALS3 LY6S MGP MT1 MT2A PGK1
PKM PLAC8 PPIA PRDX1 PSAP PTMA RPL10 RPL10A RPL13 RPL13A RPL19 RPL23A RPL28 RPL3 RPL34 RPL36 RPL39 RPL41 RPL6 RPL7A RPL8 RPLP0 RPLP1 RPS11 RPS2
RPS23 RPS24 RPS26 RPS27A RPS28 RPS5 RPS7 S100A10 S100A11 S100A4 S100A6 SAT1 SELENOP SGK1 SPARC SPP1 TIMP1 TMSB10 TMSB4X TPT1 TUBA1A TUBA1B TXNIP UBC VIM

Down-regulated or lower (100):
PFN1, PKM, HSPE1, PTTG1, LDHA, FOS, RPS26, CYC1, UQCRH, TPT1, TMSB10, RAN, CHCHD10, RPLP0, XIST, RPS27A, HSP90AB1, COX6A1, RPL22L1, RPL34, H2AZ1, PSAP, S100A6, COX7A2, RPL8,
HSP90B1, HSPA1B, EEF1A1, RPL6, HSP90AA1, RPS11, RPL36, SGK1, TMSB4X, LAPTM4A, RPL13A, RPL13, SELENOP, RPL7A, ATP5F1A, RPLP1, RPS7, HMGN1, UBC, SLC25A5, LGALS1, CST3, TXNIP, RPS8, PTMA,
HSPA5, RPS3, GSTP1, ACTG1, COX6C, EEF2, DDIT4, DYNLL1, PPIA, RPL19, RPL3, PCNA, HSPD1, CFL1, RPL10A, DUSP1, FABP5, CD81, ACTB, IFITM3, HBB-B1, SPP1, FTH1, LDHB, EGR1,
HSPH1, RPS24, RPL41, RRM2, ATP5F1B, RPL28, CCN2, HSPA8, VIM, B2M, RPS23, CHCHD2, MDH2, S100A10, GAPDH, ATP5PF, EIF4A2, ERDR1, RPL23A, RPS5, RPL4, RPS2, TPI1, TUBA1A, TUBA1B
